# PKG2/Prkg2

Organism: Mus musculus
Source: PTMsigDB
Category: kinase substrate sites curated by PhosphoSitePlus

Substrates and sites (1):
- Q61410: S110; T109; S126; S114; S92; S117; S445
